eif4ebp1
Homo sapiens, Harmonizome dataset GeneRIF Biological Term Annotations

eukaryotic translation initiation factor 4E binding protein 1. This gene encodes one member of a family of translation repressor proteins. The protein directly interacts with eukaryotic translation initiation factor 4E (eIF4E), which is a limiting component of the multisubunit complex that recruits 40S ribosomal subunits to the 5' end of mRNAs. Interaction of this protein with eIF4E inhibits complex assembly and represses translation. This protein is phosphorylated in response to various signals including UV irradiation and insulin signaling, resulting in its dissociation from eIF4E and activation of mRNA translation. [provided by RefSeq, Jul 2008] (NCBI Entrez Gene Database, 1978)

Set type: biological term
Association: gene-biological term associations from literature-supported statements describing functions of genes
Measurement: association by literature curation

Genes (3):
EIF4EBP1 SLC1A4 SQSTM1
